# negative regulation of G1/S transition of mitotic cell cycle

Organism: Gallus gallus
Source: Gene Ontology annotations
Aspect: biological process
Evidence codes: IBA biological aspect of ancestor; IEA electronic annotation; ISS sequence or structural similarity

Any signaling pathway that decreases or inhibits the activity of a cell cycle cyclin-dependent protein kinase to modulate the switch from G1 phase to S phase of the mitotic cell cycle.

Genes annotated directly (3):
- INHBA (inhibin beta A subunit): involved in, IEA; ISS
- CDK2AP2 (cyclin dependent kinase 2 associated protein 2): involved in, IBA; IEA
- CDC73 (cell division cycle 73): involved in, IEA; ISS

Genes annotated directly: involved in, IEA (13):
PTEN, DLG1, DACT1, E2F7, CRLF3, FAM107A, FHL1, DCUN1D3, A0A8V0YHD2, ATVR1, APC, GPNMB, BRD7

Genes annotated directly: involved in, IBA (6):
CDKN1B, CDKN1C, MYO16, RB1, RBL1, RBL2

Further genes annotated to more specific terms (9):
CCND1, FBXO31, PLK3, PRKDC, RFWD3, RPA2, RPS27L, SDE2, WAC

Identifier: GO:2000134
Parent terms: is a negative regulation of mitotic cell cycle phase transition; is a negative regulation of cell cycle G1/S phase transition; is a regulation of G1/S transition of mitotic cell cycle
Regulates: negatively regulates G1/S transition of mitotic cell cycle
Child terms with annotated genes: mitotic G1/S transition checkpoint signaling (9)
